Transcription factor: TFEB (transcription factor EB)
Species: Homo sapiens
Database: ChEA3 tissue library, colon
Content: genes co-expressed with the factor in samples of this tissue

Co-expressed genes (300):
CORO7 PTPN6 RGS14 LRCH4 TSC22D4 ARHGAP45 WAS PSTPIP1 LSP1 ARHGAP9 GPSM3 SEPTIN1 SPI1 ARHGEF1 TMC8 ACAP1 ARHGAP25 YPEL3 CORO1A GMIP ARHGDIB LIMD2 LINGO3 BIN2 GMFG
NCF4 ARAP1 ARHGAP30 GLIPR2 CD37 SAP25 TBC1D10C PIK3CD ABTB1 NCF1B NCF1C VSIR ICAM3 EVL HSH2D FMNL1 FES RASGRP2 MYO1G LTB RASAL3 SASH3 STAT5A APBB1IP ITGAL
PLCB2 ITGB2 ATG16L2 PARVG FGD3 DOK2 CYTH4 LST1 CD6 RAB24 FERMT3 FRAT1 ADGRE5 RIN3 S1PR4 NLRP1 ALOX5 R3HDM4 DPEP2 LPAR2 C16orf54 LAT DEF6 LAT2 VAV1
SIPA1 MYO1F RNF166 HCLS1 C11orf21 LCK MOB3A FRAT2 ARHGAP4 LRRC25 ITGB7 CD40LG TMEM71 FUT7 RIPOR2 CD53 HCK MAL ZNF467 GRAP2 LAPTM5 FGR AKNA RGS19 ARRB2
FAM78A IL16 PPM1M ADAM8 TRAF3IP3 SELPLG CXorf65 FCMR PRKD2 KCNAB2 AGER NFAM1 GLT1D1 DOK3 OSCAR SHKBP1 CCM2 ARMH1 INPP5D P2RY8 RARA HLA-C HLA-E RAB37 LYL1
PRKCB GIMAP4 THEMIS2 PTK2B P2RX1 RASSF5 CRIP3 RHOG CD3D NCF2 JAK3 RP11-1094M14.8 CSK ANKRD13D MSL3 SELL IL17RA MAST3 TIPE2 SIGLEC5 NCF1 TSPAN32 IL2RB RCSD1 SNX20
PTCRA WIPF1 RASGRP4 TRBC2 RAC2 EGLN2 GPR25 SLA GAPT CD48 TRAV12-2 CD79B TRAT1 SUSD3 TRBV7-9 NFE2 FYB1 TRBC1 OLIG1 C19orf38 TESPA1 HVCN1 PARP10 JAML STK10
MRTFA LCP1 TRAV21 MNDA TRAV8-1 USP20 TRBV6-6 SLAMF6 CFP MTMR14 TRAV14DV4 GZMM LILRA6 GIMAP7 TMC6 CTDSP1 LRRK2 CD2 PTPRCAP CD300A TEPSIN EVI2A ITGAM TNFRSF8 SH2D1B
CBFA2T3 PIK3R5 EVI2B TRGC1 RP4-669L17.8 NADK CNPY3 UNC93B1 TRGV9 HRH2 SH2D3C ING4 LILRA2 TRBV4-1 BTK SP140 MATK SMAP2 PBXIP1 CDC42SE1 SEMA4D PRAM1 FPR1 ZDHHC18 SIRPB2
TRBV19 TRAV8-4 RNASET2 TRAC CLEC4A ALOX5AP IPCEF1 TRBV6-1 TREML2 CXCR1 ACRBP HLA-B TRAV12-1 IKZF1 TRDC P2RY13 DBNL CMTM2 TAFAZZIN CXCR5 CLEC12A TRBV10-3 CSTA ITGAX PILRA
SPOCK2 LILRB3 PCED1B FCER2 GP9 SIRPB1 CX3CR1 EFHD2 SIGLEC9 DENND1C HK3 NBEAL2 CD247 FOLR3 NLRC3 GATA1 GAB3 OR52K3P TRBV18 FCGR3A HLA-A SUN2 KLRF1 CXCR2 IGHD
SLC46A2 SP110 CARD11 LY86 PTPRC ZNF671 PHOSPHO1 RGS18 TRGC2 GYPC LLNLF-173C4.1 CTD-2545M3.6 MSRB1 SH2D2A CD300C CD7 TREML1 PIK3IP1 PLD4 CLEC2D VNN2 FCRL3 RP11-34P13.15 STAT5B IRF5
